Compound: RO31-8220
Species: Homo sapiens
Database: DGIdb

Targets (8):
- ALOX15 (arachidonate 15-lipoxygenase): DTC
- EHMT2 (euchromatic histone lysine methyltransferase 2): DTC
- MAPK1 (mitogen-activated protein kinase 1): DTC
- MAPT (microtubule associated protein tau): DTC
- POLI (DNA polymerase iota): DTC
- PRKCB (protein kinase C beta): DTC
- SIRT2 (sirtuin 2): DTC
- SMAD3 (SMAD family member 3): DTC
